MBD4 (methyl-CpG binding domain 4, DNA glycosylase)
Homo sapiens, ChEA3, Enrichr query co-occurrence library

Content: the 300 genes that most often appear with the factor in gene lists submitted for enrichment analysis

Co-occurring genes (298):
NCOA3 BHLHE40 AURKB TXNIP LRIG1 POLR1B EGR1 HNRNPU DDR2 TOP2A EPRS1 HOOK2 CDK1 CREB1 HNRNPA2B1 CTDSP2 RRM2 PXDN TRAF3 MYC PDCD4 JUN LRRFIP1 HMGB2 HSP90AA1
CDKN1A MRPS12 MCM6 MCM7 POLR1G PDPK1 BRCA1 LUC7L3 AURKA CHEK2 DDIT4 FOS ASPM HOOK1 CCND1 PRNP MTHFD2 TFRC ITM2C RGS2 HMGB1 HSD17B7P2 ZFP36L1 STAT1 CCNB1
CCNA2 HIF1A DUSP12 MCM3 ATAD2 TOB1 SHCBP1 BLZF1 GNPDA1 MSH6 ID3 HSPA8 CDKN1B XRCC2 SOX4 FANCA NUSAP1 TUBA1A XPO1 ID2 GNAS SMC4 ACTB MCM8 PCNA
N4BP2 DPYSL2 CD44 ECT2 HNRNPD SLC38A1 COLEC11 MAGT1 KPNA2 KLF6 DNMT1 TUBB2A MTF2 ZMAT3 OGT BTG1 DUSP6 KPNB1 MRPS7 CEBPB ZFP36L2 MAD2L1 HSPH1 RRM1 MRTFA
BCL6 PTEN AHNAK THBS1 EIF4A2 PNISR RACGAP1 FKBP14 CSTB BAZ1A MBNL1 PIK3R1 VIM CDC20 AHR CELSR1 SLC38A2 DEK BTG2 TOPBP1 HMMR SRSF1 FEN1 PKN1 SLC25A21
EFNA2 LONP1 SGK1 MCM4 NUCKS1 EZH2 GAPDH VEGFA UHRF1 CXCR4 SLC20A1 RAD51AP1 BCLAF1 CITED2 ACTN1 PARP1 PNPT1 INSIG1 SLC2A3 TBL1XR1 B2M FOXP1 PRC1 ANLN YWHAZ
JARID2 MARCKS OCIAD1 PHIP IDI1 HSP90B1 B3GNT2 CKS2 CEP55 FANCI XTBD1 KIF11 ANXA1 MELK ORC6 TUBA1B MKI67 LGALS1 MSH2 GADD45A LDHA PKM PTTG1 EZR PPA2
DDOST HNRNPA1 LCOR SMC3 JUND CCND2 CALM1 CBX3 ETS1 NAP1L1 DTL PNN MEF2C TCF7L2 TMPO DHX15 SMC2 LDLR TPM1 WSB1 NFKBIA H1-2 RFC4 TYMS CHD9
RTN4 MIS18BP1 CFLAR PSIP1 PGK1 RAD21 CCN2 MCL1 ABCA1 HSPA1A BUB1B DNAJA1 ATP1B1 BIRC5 DDX17 SRSF7 CENPE HSPB1 BRCA2 RBM25 GMNN SOAT2 HMGN1 CENPF RAD51
PRKCSH CCNE2 KLF4 WEE1 SERPINB8 TOP1 HNRNPDL UBC ATM DLGAP5 FN1 TPI1 ZWILCH ALCAM PCDHB16 SRRM2 IER3 ADD3 DAPP1 SLC7A5 CCNB2 BARD1 ATP5F1C ANP32B BIRC3
KIF23 SKP2 BASP1 MIGA1 VCAN GADD45B DMTF1 ARID5B NRIP1 CD55 BCL2 DUT KLHL24 IVNS1ABP ID1 KTN1 PABPC1 SRSF3 ENO1 UGCG MLF2 TGFBI NDC80 DNPEP USP1
UNG LDHB CKAP2 FOXO3 USP49 NPM1 CHD1 NCAPG DENR TCAF1 NAMPT HECA CDKN3 BCL11A SRSF5 CBX5 UBE2T CSE1L MARCKSL1 IGF1R PLK1 IRF1 MAP3K1
